Organism: Homo sapiens
Source: Harmonizome dataset CCLE Cell Line Gene Expression Profiles
Set type: cell line
Association: gene-cell line associations by differential expression of gene across cell lines
Measurement: gene expression by microarray

High expression (388):
ITIH5, MAG, ITIH6, CHL1, ZNF106, MAP3K11, LOXL4, SDC3, REV3L, GLB1L, CPN1, TMEM229B, ANO4, TYR, PKNOX2, ANKS1A, MMP17, GAS7, QDPR, SLC24A1, CNP, FARP2, PLXNB3, SOX10, ZNF827,
GAL3ST4, PFKFB4, ITGB3, FXYD5, SH2B3, SPRY4, ZC3H13, CSPG4, NFATC2, C16orf89, ANKRD45, DAAM2, CHL1-AS2, FAM167B, TBC1D10A, FOXD2, EDNRB, KAT2B, GDF11, SNX1, VASH1, RENBP, NELL1, PLN, ART3,
SCN11A, MMP8, VAT1, SHROOM4, GNG2, FOXD3, IGSF3, CRTAP, PRKAR1B, CD63, ATP4B, INKA2, MCAM, SORCS1, CMTM5, PTPA, LINC00327, EXTL1, COL9A1, SNX10, SELENON, CATSPERT, DLL3, C3orf70, MMP14,
APOD, PLEKHA4, ASB9, FXYD3, TRIM9, NAGLU, GJA3, CYP27A1, TSPAN14, ACP5, CNIH3, C10orf90, SLC67A1-AS, MMACHC, RPL23AP32, THEM4, LOC100506258, SSH1, IL17B, PRR7, PPY, GPR37, CORO2B, STK32A, SLC67A1,
RXRG, APOC1, FGFBP2, ITGA9, SOHLH1, INPP5F, LAMA4, PLCG1, MC1R, PGM1, STK32B, SPSB1, OSTM1, ASPA, FXYD1, TRIL, EGFEM1P, KCNJ10, TRPM1, LRRTM4, SYT6, LGI4, CCDC30, AEBP1, ST3GAL5,
SH3BP5, ADCY1, SCARB1, DMRT2, PHC2, TBX2, VEGFB, LRMDA, PLAAT5, ETV4, PLEKHH1, SASH1, TDRD7, METRN, RBM43, DCT, TEX41, HCCAT5, SLC35F1, GALNT2, MYH10, APOE, NHLRC3, BCHE, PLP1,
RDH8, PLOD3, GPNMB, ACSM5, ETV5, DSCR8, SEMA5A, FRMD4A, PTPRZ1, CPA2, SVIL, ERCC1, NCK2, SCML4, MCOLN3, FABP7, SLC26A4, SEMA6D, ABCB4, NID1, TRIM51, VAMP2, P2RX7, BAALC, SLC27A1,
GAPDHS, S100B, LGI3, HSPA6, SPATS1, TMTC2, PCLO, HMCN1, SLC35B2, EMX2OS, ABCA9, LHFPL1, ARHGEF3, TRIM63, SPRY2, FBXO7, CC2D1A, NPAS1, CD200, PTGFRN, ROPN1, SCRG1, GNPTAB, PCDHB6, HCG22,
UBL3, MIMS1, SORT1, GPX7, AGAP3, HNRNPA2B1, FGF13, SDCBP, SYN3, SPARCL1, LMF1, MECP2, NPR2, PSRC1, NDRG1, PARVB, TF, SLC45A2, CADM4, IGSF11, ARHGAP5-AS1, LIMD1, MEGF10, MPZ, PCDHB4,
FAM178B, PRMT2, GSN, BACE2, RAB38, ZNF654, ARNT2, FRMD5, ACSS3, RNASE1, SPESP1, ANKRD54, PDE3B, ARHGAP31, CADM3, BCL2A1, SLC5A4, LOC100505498, CHML, TBC1D4, ACTN2, BBS5, CTNNBIP1, SESN3, BEST1,
PCDH7, HMG20B, LSAMP, ABCB5, ACSBG1, FGL2, DSTYK, UAP1L1, NLGN1, SIGMAR1, LINC00326, JOSD2, LAMA2, LINC01587, ARHGEF11, SMTN, TRPV4, SRPX, TRIM2, UQCRC1, CADPS, VAMP5, LHFPL3, SYNM, TBC1D14,
FXYD7, OAF, ST3GAL4, TBC1D16, SEMA3E, MYO5A, TOMM7, BIRC7, MXI1, HTR2B, CYGB, ATP6V1B2, CDH19, SPRED1, CUBN, GDNF, DOCK7, SGCD, GRIK2, ALX1, GLI3, BAX, SUMF2, FZD1, GARNL3,
PLEKHM2, UCN2, TSC22D4, LOC100133039, EMX2, LRRK2, SIPA1L2, COL15A1, AP1S2, MPG, CYCS, MEGF8, SNRK, TRAF3IP2, OSBPL1A, SIGLEC7, C1orf21, LOC643733, MITF, DIPK1C, SCUBE2, TACR2, KREMEN1, KIAA1755, B3GNT7,
ST8SIA5, GJB1, ARHGAP5, PMP2, FOXRED2, SNED1, CEP170B, PMEL, SOX8, MFSD12, GALT, ZCCHC24, RAMP2, ADSS2, ATM, MAGED2, LOC285000, STK10, LYST, TUBG2, RHOJ, RLBP1, ST6GALNAC3, GGT7, CLCN7,
TSNAX, BECN1, MREG, RAB7A, YTHDF2, GHDC, TFAP2C, STXBP6, HIBADH, NEURL2, ATP1A1, TYRP1, KCNK15, HEXB, DUSP4, CD58, BMPR1A, RGS12, ACADS, GLUD2, SCFD2, SPATA13, DNAJC4, PLPPR5, SLC1A4,
TNFSF12, RHOQ, TMEM204, RASA3, MTR, TADA3, SLC23A2, MGAM, MYO10, TAMALIN, SKIC8, CYTL1, PRKD1

Low expression (471):
ALG2 CACNG7 KCNC3 SHANK2-AS3 ZNF778 DAOA SPIB LOC100507353 USF1 SPEG SFTPD PLEK TFF1 CYP4F8 GABRR2 LINC01590 TRIP12 DDX25 SLN MORC2 ENPP7 GCLM TEX56P SERP1 LOC100505835
RDH16 GUCA1B ZFHX2 CD69 SMOC1 CD72 GPR68 PYGM CLEC7A NAT2 OR12D3 SEC61B EGOT TBL1Y LINC00319 LAMB2P1 TBL1X SIAH2 DNAH7 YARS2 TSHZ2 CACNA1B LOC285889 IGDCC3 NPBWR1
THAP3 PIK3R5 UBE2F PEBP4 IL36R PTPRB PADI4 IGSF1 SPRR1A CYTH4 ISM1 LINC00028 CAMP HAP1 FER1L4 UTY CHRD CHRND SLC29A3 FAM181B IGSF22 SLC30A3 FAM238C PNLDC1 LOC253044
CLPS KRAS D21S2088E FASLG CABP4 EGFLAM-AS2 LINC02878 CPLX3 CRYGD CHRM5 SLCO1C1 PRTN3 GRM4 MAGI1-IT1 TMPRSS15 FAS-AS1 GCG TMEM176B PLCH1 ARHGEF16 TMSB4Y CLEC5A DDX23 RS1 COX8C
LY6S-AS1 LOC728485 KLHL31 STK38L OR1A2 LOC100507384 XDH NEUROD4 IL5 MED10 DYRK1B KAAG1 TRAV36DV7 INVS CLSTN2 SV2B IGLV3-10 KRTAP1-1 CABP1 CDHR5 MDGA1 SNX20 LOC100134368 DGCR5 AAA1
MS4A12 S100A5 SPATA46 SOX11 TAL2 TMEM92 FAM209A PRDX1 PSENEN CCDC81 TBC1D22B SLC22A16 PRR30 PRKAG2 NKX3-1 GYPE MUC12 SERPINB2 KLF13 SMAD6 ADGRF4 FOXP1 IFT54 SLC24A2 RERGL
HDHD3 PCARE TIGD3 GSC SERTM1 FAM9A DNAJB13 KLF17 TAAR2 OOEP LINC01565 NTRK2 TRPC5 MYOG PURG SNAP25 OBSCN AJAP1 IFNA2 GLP1R HCG9 DNAI7 RGS7BP KCNF1 IGF2-AS
CNTN2 NOVA2 KRABD3 CACNB4 HDGF LCT NEK11 FMO3 MYADM CDH6 CABP7 PAPPA2 MRPS35 TEX47 HPS3 PAMR1 PUSL1 DSC3 KRT77 TMEM184A IGHV3-73 LOC100507033 CCNT1 MYOM3 NEUROD2
COMMD2 PEX5 SMCO4 PSG11 CYP11B1 ASB1 RIIAD1 CRMA BOD1L2 GLYAT RNF112 EZR GABRA5 ERN1 RIDA DPH5 MAS1 MAB21L3 NKX2-1 DIO1 TRMT9B CFAP100 ZFR GABRA4 FGF20
PUS7L TMPRSS6 SSPOP CHD5 PIM2 SRSF12 CSRNP3 CTNNA2 BICDL1 MAGI1 ODAM NUDCD1 IL25 HORMAD2 FMO1 ACTL6B CD200R1 FAM107B ILKAP LINC00173 ITGAD SLC11A1 EIF2A IL20RA HPGDS
ABCC1 ZZZ3 CFAP206 HSD11B2 C5AR1 LGALS2 KCNB2 PNPLA7 THBS4 CPB1 CLDN14 CCM2L SPOCK2 KSR2 TEX11 KIF26A ZNF274 CCDC120 TAF7 TM4SF4 CSN1S1 GPR21 PNMT LOC151484 GRIA3
ZHX1 NRG3 PER2 TNXB EPHA8 DNAJB4 FGF19 RTL3 LOC284578 LRRC47 LOC100507630 ADAMTSL3 G6PC2 TYRO3P SPATA4 CCL1 CYLC2 MPO ACTRT2 OR52A1 PHF24 C3 CRYBB1 CRX CACNA2D1
MEP1B GZMH HGD IL23A TAS2R9 GPR35 CCDC7 FAAH DRICH1 PDGFRB INSL3 HLA-DQB2 ABHD16B ACTL8 GPRC6A LOC339685 KCNE5 GIPR PLA2G12B C2orf80 RASD2 LOC401317 PNOC GPR183 UTF1
TAF2 MPPED1 STAP1 SIK2 NPBWR2 SLC22A6 AIG1 CMIP HPX TMEM72-AS1 ANO5 DDN SIX4 SEC14L3 MRRF MYH15 C8orf76 HLF SLC24A3 SOCS3 STX1B NETO1 TLDC2 CDC42SE2 ADRB1
PLCZ1 FBXO39 LRFN5 RAB40C MUC3A TTLL11 SLC38A3 ASCL1 ASXL3 OMD RPL22 CAMKK1 TMEM108 SAMSN1 AVPR1A HNF4A SLC38A1 MAPK10 TNNI2 F11 ADAMTS2 TAS1R1 HBB SDS CMKLR1
HUS1B SPMIP5 KLHDC8A FOXF1 RASGEF1A SRGAP3-AS2 GPT2 CDSN PAQR9 UBQLN1 GRIN3A STPG2 RBKS FOXL1 IL21 NKAIN1 GP2 CEACAM7 SAMD5 STAB1 PRDM7 C10orf67 INTS8 TSC22D2 PPP3CA-DT
NOTUM TIPE2 CBY2 SH3GL3 ANKRD31 TIFAB AGTR2 GOLPH3L TMC1 TENT4B ALAS2 ERICH5 LINC01549 ASIC4 STK31 MASP2 POU3F4 TRAF3IP3 KCNIP1 ARHGEF15 INHBB VSTM4 SLC26A7 DOK5 FGF3
KDF1 KRTAP3-1 PKHD1L1 CHP2 PLAC8L1 EPHB2 GPR61 FCRL5 AMER3 YAF2 RXFP3 ASZ1 NKAIN4 KLHL4 SPTLC1 CACNG3 PRSS37 DEDD2 S1PR3 ZNF8 SUN5 DNTTIP2 CLVS1 STAT4 AGTR1
PDHA2 PAPPA LRRC4C REC114 STEAP4 PACRG TEX101 H2BC5 RHD CES4A LMO3 HIVEP1 KANSL2 RUNDC3A TP53I11 ANKS4B C1QC PTBP3 SLC71A1 CYP11A1 TFRC

Gene set: WM2664
Homo sapiens (human) skin melanoma cell line. The WM-266-4 cell line was derived from a metastatic site of a malignant melanoma from a 58 year old female organism. (BRENDA Tissue and Enzyme Source Ontology, BTO_0001595)
